Organism: Homo sapiens
Source: miEAA, miRWalk Diseases mature

microRNAs (2):
- hsa-miR-203a-3p
- hsa-miR-155-5p

microRNA set: Dermatitis Atopic
